Organism: Homo sapiens
Source: ChEA3 tissue library, innate immunity
Content: genes co-expressed with the factor in samples of this tissue

Co-expressed genes (300):
DYRK1A, MIB1, GOLGA4, ZRANB1, ZMYM4, UBN2, POU2F1, PRKCI, FMR1, RSBN1, ZNF638, ZMYM2, PHF3, ROCK2, UBE3A, FRS2, CREBZF, CUL4B, FBXO11, TTBK2, ERBIN, TM9SF3, KDM5B, TOP2B, NSD3,
SUCO, GSK3B, PCNX4, CLASP1, DDX6, USP47, TNKS, TXNDC16, TCF20, HSPA13, CCDC82, ZKSCAN1, NF1, BOD1L1, RSF1, ZBTB41, IPMK, STXBP5L, ANKRD26, SERINC1, ZNF12, BRWD3, PPM1B, CDKN1B, ZMYND11,
CEP290, PUM2, KBTBD11, USP31, BMPR2, SNRK, NKAPD1, ANKIB1, SETD5, OGA, KRAS, ZFP28, UNC5C, MACF1, ZKSCAN2, SAMD8, GOLGB1, FAM199X, SMC3, RABGAP1, ZC3H6, GAB1, SCAMP1, PPP2R5E, TMEM170A,
FXR1, RCBTB1, FER, ATRX, MEIS1, SPAST, RNF144A, AKT3, TRIM23, ZNF148, AFF2, EXOC5, KCTD3, RAB22A, SIPA1L2, PHF14, FUBP3, KLHDC10, CASD1, ZNF558, SETD2, PAFAH1B1, ARPP19, MATR3, FRMD3,
DHX40, TP53BP1, RIMKLB, TAOK1, ZBTB18, BLTP1, NR2C2, AKAP9, ANKRD50, MXI1, FAM3C, ARHGAP21, WDR27, TJP1, EHBP1, SLC12A2, PLCB1, PGAP1, TMOD2, PTPRA, APPBP2, QKI, KDM3A, LRP6, IRS1,
ZNF354C, SPTBN1, RUFY3, PHF2, MAP4K4, ZC3H13, IGF1R, CDC42BPA, YES1, WDR19, CASK, TTC3, ADAM22, CLASP2, MAGI3, HACE1, PJA2, RPRD1A, TMEM65, TPR, ZNF292, PREPL, TRIM24, LRCH2, SMARCA1,
GPSM2, GPR161, PRKAB2, ZNF711, YAP1, DACH1, GOLGA6L9, GLI3, ZNF260, SMIM13, NUDT3, UBE2H, TRPC1, RFX3, DYNC1LI2, PTPN11, ZFYVE9, KMT2A, SENP2, CCDC136, PCDH17, SCN8A, SACS, TMEM47, KIF1B,
ZNF644, LSM14A, CANX, LCA5, NBEA, NR3C2, NDFIP1, NAP1L1, MSL1, TOX3, ERC1, DYNC1H1, CEP97, DLG5, GAREM1, ZFP90, MN1, PAX3, CACHD1, KLF7, CLCN3, RNF11, SLC25A36, TCAF1, SMARCA5,
KIAA1958, HLTF, TMOD3, FNBP1L, ANKRD13C, APC, FAM171B, SOCS7, SMAD5, ADGRL3, PEG3, PARD3, WDR47, MAPK8, MPDZ, FAT3, CADM2, ABI2, DZIP1, FAT4, ARHGAP5, NADK2, SOX9, GREB1L, ABHD17C,
WNK3, ZNF300, ARHGAP35, ACBD5, KMT5B, LRRC4C, FBXO3, PCDHA6, MTURN, ARHGAP32, ZIC3, TENM3, MAGI1, ZNF181, B3GALT2, SDK1, MID1, ZNF536, ATAD1, TRIM37, TNIK, UBXN7, KIDINS220, EPHA7, EGLN1,
NR2F2, RB1CC1, MCC, NEO1, PCDH7, NOL4, KIFAP3, FZD3, ADGRL2, PDZRN3, ADGRB3, KPNA4, MYEF2, PPP1R9A, LHFPL6, TMEM178B, AXIN2, ASXL3, PRRC2B, PTBP2, VANGL2, NUCKS1, USP9X, STOX2, ENAH,
MAP9, SCRN1, NOVA2, AFDN, ZNF608, MYH10, PPP1R3C, TMEFF1, OBI1, RP3-403A15.5, SLAIN1, FIGN, RP11-382A20.3, SNAP91, GRIA3, SH3BGRL2, ARK2C, ZFHX4, PDE3A, TMEM263, PCYT1B, ZIC1, CDH2, PCDHB10, ITSN1

Transcription factor: SMAD4 (SMAD family member 4)
